mercaptopurine pharmacokinetics pathway
Homo sapiens, Rat Genome Database Pathway Ontology annotations

The pathway of processing - absorption, distribution, metabolism or elimination - of mercaptopurine. Genetic variations can result in changes in the availability of the drug.

Identifier: PW:0001943
Parent terms: is a mercaptopurine drug pathway
Evidence codes: EXP inferred from experiment

Genes annotated directly: EXP from SMPDB (15):
ABCC4, ABCC5, ADK, AOX1, GMPS, HPRT1, IMPDH1, PPAT, RAC1, SLC28A2, SLC28A3, SLC29A1, SLC29A2, TPMT, XDH
